ventricular cardiac muscle cell development
Gallus gallus, Gene Ontology annotations

The process whose specific outcome is the progression of a ventricular cardiac muscle cell over time, from its formation to the mature state. Cardiac muscle cells are striated muscle cells that are responsible for heart contraction. The ventricle is the part of the heart that pumps blood out of the organ.

Identifier: GO:0055015
Synonyms: ventricular cardiomyocyte development; ventricular heart muscle cell development
Parent terms: is a cardiac muscle cell development; part of ventricular cardiac muscle cell differentiation
Child terms with annotated genes: ventricular cardiac myofibril assembly (1)
Aspect: biological process
Evidence codes: IEA electronic annotation

Genes annotated directly (2):
- BMP10 (bone morphogenetic protein 10): involved in, IEA
- FHL2 (four and a half LIM domains 2): involved in, IEA

Further genes annotated to more specific terms (1):
PROX1
